Organism: Danio rerio
Source: Gene Ontology annotations
Aspect: molecular function
Further genes annotated only to more specific terms: 11481
Evidence codes: ND no data

Genes annotated directly: enables, ND (998):
tcta, gulp1b, tmem45b, im:7140050, nipsnap1, zgc:56106, zgc:101716, cog4, siral1, cfap96, vit, zgc:174623, ankrd16, marveld2a, atg16l1, leng8, shisa3, plekhs1.1, im:7157749, zgc:152986, arl6ip4, ubap2a, tlcd4b, mansc1, parp12b,
ddrgk1, tmem14ca, tasor2, krcp, fam131ab, zgc:65873, dipk1aa, skida1, crestin, ndufaf3, fam177a1b, ccdc102a, itfg2, tmem263, lrrcc1, ankrd31, zgc:154058, rcc2, wdr37, itprip, zgc:122993, tmem125b, rab11fip5b, lrp3, sack1gb,
bcas3, dda1, zgc:112052, morn2, rlig1, vcam1b, nup210, fndc3ba, si:ch211-159e12.5, sncaip, lsm12b, elp6, thyn1, yipf4, mmadhcb, trappc13, emp2, gigyf2, cfap58, zgc:112408, eea1, tmem192, lrp2bp, si:dkey-16j16.4, btf3l4,
drc12, tmf1, ergic1, klhdc10, krt15, smyd5, tmem19, manea, cfap36, kiaa0232, iffo1b, nemf, nol4lb, kxd1, ro60, ccdc85a, gcnt4b.2, tspan10, tmcc2, agtrap, tdrkh, palm1b, lxn, tmem69, zgc:66447,
gripap1, fam168a, reep6, gpatch4, palm1a, lamp5, herpud2, hormad1, sdhaf1, tekt4, rcn1, ubac2, zgc:112163, si:ch211-51e12.7, zgc:123321, strip1, zgc:77784, im:7152121, lyrm5b, paqr3b, dipk1c, zgc:162707, ponzr4, emsy, lin52,
zgc:152774, zgc:158345, coa3a, ccdc34, zgc:66433, apoltp, cimip2b, rgs7bpa, si:dkey-197c15.6, si:ch211-11n16.2, yipf6, olfml3b, st7, cbln9, spc24, crispld1b, zgc:162255, smim1, zgc:123010, cmc1, iqck, elnb, med28, cd82a, ribc2,
cdca8, cox20, hspbap1, them4, erich3, pcnx4, ift38, mims2, secisbp2l, zgc:165573, ttc38, cimap1b, st7l, im:7147916, tmem43, ifi27.2, cfap263, ncam2a, cfhl1, tmem178bb, zgc:112255, cfap206, nxph1, vps53, ints2,
lysmd3, cdpf1, slc35f3a, mvb12ba, oxr1a, zgc:92140, zgc:109913, lmbrd2a, inip, tmc6b, fam120b, si:ch211-157b11.12, rsph10b, avl9, tmem42a, mob2b, pam16, chmp4ba, scaf4b, ubxn10, plvapb, rsph1, gid4, ambra1b, lrch3,
gipc3, tma16, elapor1, fhip2a, saxo3, si:dkey-127k13.1, tmem17, shcbp1, kaznb, tmem147, rprma, zgc:136864, rogdi, si:ch73-138n13.1, nufip2, stra6l, phtf1, zgc:174719, tmem182a, cep97, tmem161b, lztr1, asb1, asb11, chic2,
aven, nxpe3, nucb1, zp2.1, mxra8b, zgc:165409, crybg1a, stom, vps33b, scocb, bloc1s6, vps33a, zgc:158258, asgr1a, thap3, ccdc43, stpg2, trmo, ino80c, azi2, marchf7, si:dkey-184a18.5, tm2d2, krt1-19e, crp7,
scoca, mob2a, lhfpl2a, bscl2, tmem106ba, zgc:158403, astn1, ypel1, cep76, mios, cog6, drc3, cfap20, fam107b, dynlt5, pdcd6ip, zc3hc1, olfml3a, ankrd50, krt92, phyhiplb, tmem243a, rsrp1, fam167ab, poc1a,
ttc14, zgc:174931, fam184aa, zgc:162611, micos13, zgc:153659, chchd6a, tmem126a, fbxo45, im:7136398, ccz1, lrrc42, si:ch211-266c8.2, zgc:152863, zgc:174928, ggnbp2, ccdc170, dxo, ndufaf4, cstpp1, si:ch73-204p21.2, tspan34b, itfg1, ubash3bb, fam131aa,
hdip1, tchp, cep112, jpt2, susd2, exoc6b, ccdc120b, odf3l2a, tmem178a, mospd2, lmcd1, chmp3, zgc:136930, ciao1, psmf1, inavab, zgc:173837, mcph1, ints14, arglu1b, ecrg4a, tmem106c, depdc7a, ccdc24, waplb,
zgc:153935, rsrc1, bsdc1, lyrm9, tmem9, cep170ab, rabepk, nagpa, ergic3, ankrd52a, daw1, exoc6, emc1, ccdc149b, zgc:153142, si:ch211-226h8.14, psme3ip1, lysmd4, camlg, eipr1, zgc:152652, marchf11, wdr54, tmem63bb, smim14,
firrm, fam219aa, xkr7b, ddias, fam193a, arglu1a, mmd, chtopa, odf2b, mks1, zgc:112962, chmp5b, tmem208, pak1ip1, zgc:174945, ndufa1, vps9d1, glmp, atpaf1, fundc1, abhd6b, ponzr2, lyset, ndufb5, tspan7,
tmbim4, im:7153199, eva1ab, meak7, phtf2, chchd7, anapc15, anks6, slc7a6os, zgc:172143, nog2, ints15, rassf10a, clptm1, tmem117, bcl7bb, zgc:171474, sdhaf3, fam199x, pcnp, tmem179ba, zgc:77197, cinp, susd6, tmem256,
mcoln3b, tnni2a.2, ankrd45, commd4, wdr41, tmem107, rassf4a, ponzr3, tmem204, cep44, zgc:193812, marveld2b, tma7, nudcd1, tapbp.1, myg1, szrd1, sorl1, ccdc85al, rmc1, ftr81, kiz, ipcef1, si:dkeyp-118h3.6, si:dkey-241l7.4,
trappc2l, tmem259, fam50a, heatr6, si:dkey-42i9.4, chtopb, im:7139070, tnni1c, tmem167b, rbm46, tspan14, ints13, gemin2, tmem258, greb1, zgc:194443, snorc, si:ch211-139n6.3, zgc:153499, rsph9, zgc:153345, stoml3b, c1qtnf9, soul3, tspan33a,
nog3, tmem170a, abi3bpb, mn1b, hapstr1a, tspan34a, zgc:172106, cibar1, si:ch73-71c20.5, washc3, tmem267, cdr2l, odad1, smim12, sumf1, rundc3b, nkain1, lhfpl3, arpin, cd37, mettl26, tmem161a, mzt2b, tnni4a, tango2,
si:ch73-43g23.1, nop16, ogfr2, tmem254, lsr, terb2, zgc:193742, arhgap36, si:dkeyp-118a3.2, axin1, ghdc, cfap161, dcdc2b, lhfpl5b, rusf1, anks4b, tmbim1a, zgc:162698, pnhd, lmf2b, s100pbp, dcaf10, tiprl, mhc2dbb, si:dkey-90l23.2,
dram2b, tmem268, zgc:162944, siae, c1qtnf4, fbxo3, luzp1, si:ch211-244b2.4, slc35g2a, cuedc1a, zgc:173770, mix23, krt98, uqcc2, si:ch211-147a11.3, yif1b, im:7160358, becn1, zgc:174935, coa5, phb2b, mtfr2, sh2d4a, frmd7, gtf3c4,
flot2a, tssc4, eeig1b, arl6ip6, rprmb, washc5, hhla2a.1, tmem41b, bicd2a, lgalsla, vmp1, ubxn7, tmem14cb, zgc:91910, smim7, lysmd2, olfm1b, spaca9, zgc:172182, glmnb, tusc2a, ndufb11, tmem110l, ostc, dcbld2,
im:7141374, necap2, olfm2b, mpp2a, fam151b, coxfa4l3, si:ch211-151m7.3, bcl7a, mpv17, cnfn, cfap20dc, tmem185a, plac8.2, itga6l, dok4, gpank1, tspan4a, zgc:153157, fam32a, zgc:172091, yif1a, limd1b, yipf5, tmem54a, hycc1,
zgc:113426, zgc:171977, jagn1b, zgc:173721, tmem141, zgc:77929, rtbdn, fam78ab, mesd, ubfd1, sap30bp, spring1, noc4l, ier3ip1, zgc:103692, clasrp, ociad1, mnmip1, si:dkeyp-67f1.2, fam133b, snrnp27, zgc:174288, larp4b, ormdl3, ubap2b,
xkr4, ccdc85cb, tmem47, rabgef1, si:ch211-251f6.7, zgc:194007, pkdc, baz1a, fam222aa, cdca7a, znf628, samsn1b, entrep2, asb5a, nagk, ergic2, zgc:112294, tril, hspb2, bnip4, ppp1r21, lhfpl2b, inka1b, pno1, myzap,
ccdc77, sike1, aaas, zgc:153675, tmem218, si:ch211-274p24.2, borcs7, tmem222a, smpx, olfm1a, aamdc, frs2b, ier5l, pithd1, zgc:152936, zng1a, zgc:194839, xxylt1, gdap2, sspn, tsc22d3, zgc:113364, gorab, mbd5, mhc2d8.35b2,
zgc:175136, cd151, tm6sf2a, lrrc57, im:7138535, zgc:55781, tnni2b.1, skic8, dnaaf2, zgc:193807, sertad2a, exoc7, nol12, gigyf1a, im:7152855, cenatac, steep1, srrm2, abhd18, zgc:171604, zgc:174564, smu1a, mrps28, baz2a, mief2,
tmem167a, tmem35a, cdca3, traf3ip2a, ccdc146, ccdc149a, slx4ip, entrep1, vta1, si:dkey-71d15.2, atxn7l2a, zgc:92380, actmap, zgc:110006, srrd, muc5.7, ccdc85ca, dgcr2, spg21, sprn, nrn1a, ptmaa, fsip1, itih3b.2, ccdc93,
blcap, lsm14b, rbm20, im:6906574, tmem179aa, tmem39b, c2cd2l, ttc27, mcama, mlst8, spata2, cabcoco1, mcrip1, tpd52l2a, zgc:158417, ogfr1, tmem39a, si:dkey-251i10.2, tlcd2, tmem229b, cmtm7, lrrc20, ints10, ripor3, afap1l1a,
sgcg, ubl4a, a2m3a, tmem127, tmem51a, im:7150988, zgc:123060, zgc:112416, tmem248, btg3, tnni1d, tmem198ab, cep68, rtn2a, ms4a17a.2, spice1, pih1d1, tmem205, bcl7ba, lhfpl6, kiaa0930, brox, sys1, tnni2a.4, fam53b,
ccdc187, retreg2, gramd1c, zgc:171470, lsm12a, si:ch211-250c4.3, mpeg1.2, cops9, cops8, mfsd6b, zgc:110410, fam110b, tnni1a, shisa9b, sowahcb, nptx1l, im:7140096, utp20, zgc:153921, glipr1b, grcc10, lrrc30a, tmem223, zgc:162060, golim4b,
spata18, zgc:153990, pih1d2, im:7160088, zgc:171781, pals2a, tmem177, cavin2b, fbxo16, smim19, rprml, im:7152348, serbp1a, zgc:175135, fibinb, smim8, dpt, sec16b, prr15la, nipsnap3a, zgc:56556, cbln1, tlcd5b, ssuh2.3, abhd14b,
rbm33a, leg1.2, timcc, chchd6b, wdr38, nptxra, spry4, bcas2, cd2ap, znf800a, zgc:153240, glod5, sh3d19, apooa, hapstr1b, abcf2b, rrp15, ftr65, ccdc87, card19, and4, shisa9a, ankrd54, cnep1r1, sertad3,
frrs1b, zgc:63882, tspan9b, tmco4, syngr2b, trappc12, mitd1, m1ap, cenpi, tmem186, nkapd1, dop1b, lmbrd2b, sh3bgrl2, zgc:92827, tmem150b, nprl3, crp5, ankef1b, prr12a, dcaf13, ssuh2.4, cenpp, ucmab, dcaf12,
fis1, mims1b, insyn1, zgc:111868, cavin4a, morn5, wdr27, muc13b, smim15, fam168b, cfap126, nub1, gid8a, ttc22, tmem11, klhdc2, cenpm, lyrm7, ubald2, amn, ccndbp1, kntc1, zgc:113423, nptxrb, lrrc58b,
golm1, tekt1, mosmob, rmp64, dennd2db, zgc:173713, tmem106bb, ccdc62, prr15lb, mrps26, tmem65, zgc:112964, fhip2b, zgc:171679, zgc:103625, ankrd50l, cbln10, cebpz, zgc:77739, ankrd13b, tmbim6, tmem41aa, pabir2, cyyr1, syf2,
zpax1, ttc1, gsg1l, txlnbb, prr18, mad2l2, yipf3, gtf3ab, si:ch211-212k18.8, ccdc9, eeig2a, mrpl49, abi3a, rsrc2, mfsd11, zgc:77058, gpatch11, filip1l, mia2, ecscr, zgc:77056, mdfi, tmem41ab, babam1, tmem53,
ssx2ipa, fam131c, fam114a1, si:dkey-86e18.1, cdc26, ccdc51, ndufa3, surf4, cdin1, cfap300, dctn4, amotl2b, tmem151ba, clptm1l, mfsd6l, mymk, irak1bp1, atxn7l2b, borcs5, chmp1b, mon1a, cep19, dexi, si:ch211-250g4.3, tmem237b,
ankrd12, dpcd, tspan5a, zgc:66479, wapla, cybc1, ptcd2, afap1l1b, ccdc106b, specc1la, nrn1lb, klhdc3, znf1032, zgc:174702, faimb, krt99, ltap1, rpap3, mpp2b, wfs1a, bricd5, zc2hc1a, nog1, lrrc3b, cep55l,
mllt3, si:ch73-7i4.2, med25, pphln1, odad3, muc5.3, zgc:194930, ttc33, abhd10b, ankrd29, clec19a, mtfr1, fhad1, tnfaip8l3, shisal1a, pex16, tnfaip8l2a, ttc5, zgc:171750, fam149b1, jagn1a, vstm4a, elna

GO term: molecular_function
A molecular process that can be carried out by the action of a single macromolecular machine, usually via direct physical interactions with other molecular entities. Function in this sense denotes an action, or activity, that a gene product (or a complex) performs.
Identifier: GO:0003674
Synonyms: molecular function
Child terms with annotated genes: cytoskeletal motor activity (119); catalytic activity (4436); signal sequence receptor activity (4); structural molecule activity (341); transporter activity (938); binding (7344); electron transfer activity (21); antioxidant activity (36); cargo receptor activity (29); protein folding chaperone (24); translation regulator activity (25); molecular transducer activity (1063); molecular adaptor activity (453); molecular function regulator activity (1225); molecular carrier activity (145); transcription regulator activity (1139); general transcription initiation factor activity (17); molecular sequestering activity (15); fusogenic activity (32); ATP-dependent activity (419); protein-containing complex destabilizing activity (9); protein-containing complex stabilizing activity (2); pore-forming activity (7); membrane destabilizing activity (1); molecular tag activity (10); membrane bending activity (1); translation factor activity (57)
